# ACP2

Organism: Homo sapiens
Source: miEAA, NPInter mature

microRNAs (41):
hsa-miR-1184 hsa-miR-1207-3p hsa-miR-1301-3p hsa-miR-132-3p hsa-miR-135b-3p hsa-miR-138-2-3p hsa-miR-148a-3p hsa-miR-148b-3p hsa-miR-15a-3p hsa-miR-15b-3p hsa-miR-16-1-3p hsa-miR-1908-5p hsa-miR-195-3p hsa-miR-199a-3p hsa-miR-199b-3p hsa-miR-212-3p hsa-miR-3065-3p hsa-miR-30a-3p hsa-miR-30b-3p hsa-miR-30c-1-3p hsa-miR-30d-3p hsa-miR-30e-3p hsa-miR-3150a-3p hsa-miR-3162-5p hsa-miR-3175
hsa-miR-376a-3p hsa-miR-376b-3p hsa-miR-424-3p hsa-miR-4269 hsa-miR-452-3p hsa-miR-497-3p hsa-miR-542-3p hsa-miR-544a hsa-miR-575 hsa-miR-593-3p hsa-miR-650 hsa-miR-663a hsa-miR-762 hsa-miR-765 hsa-miR-767-3p hsa-miR-939-5p
